ZNF483
Homo sapiens, Enrichr library BioPlex 2017

Set type: proteins that physically interact with the named protein or belong to its complex
Resource: http://bioplex.hms.harvard.edu/

Genes (20):
ZNF446, DGCR8, ZYG11A, ZNF174, ZNF197, ZNF24, ZNF397, TRIM24, ZKSCAN4, ZKSCAN3, MECP2, ZSCAN25, ZNF445, VTN, SCAND1, ZKSCAN1, ZNF18, CCDC59, ZKSCAN8, WDR46
